Organism: Homo sapiens
Source: Harmonizome dataset GeneRIF Biological Term Annotations
Set type: biological term
Association: gene-biological term associations from literature-supported statements describing functions of genes
Measurement: association by literature curation

Genes (9):
TREX1, PNKP, PARP1, NEIL2, APLF, PNPT1, MAPT, POLB, NOL9

Set: polynucleotide
